Gene set: salivary gland morphogenesis (GO:0007435)
Species: Drosophila melanogaster
Database: FlyEnrichr library GO Biological Process GeneRIF
Set type: genes linked to the term through PubMed papers that mention both

Genes (11):
192347, CG6927, cry, Dop1R2, E2f1, FoxL1, N, pHCl-2, SecCl, Sgs3, Trl
